regulation of hair cycle
Mus musculus, Gene Ontology annotations

Any process that modulates the frequency, rate or extent of the cyclical phases of growth (anagen), regression (catagen), quiescence (telogen), and shedding (exogen) in the life of a hair.

Identifier: GO:0042634
Parent terms: is a regulation of multicellular organismal process
Regulates: regulates hair cycle
Child terms with annotated genes: positive regulation of hair cycle (2); negative regulation of hair cycle (1); regulation of hair follicle development (22)
Aspect: biological process
Evidence codes: IEA electronic annotation; IMP mutant phenotype; ISO sequence orthology; ISS sequence or structural similarity

Genes annotated directly (7):
- Bmal1 (basic helix-loop-helix ARNT like 1): involved in, ISS; ISO
- Nipbl (NIPBL cohesin loading factor): involved in, IEA; ISO
- Fa2h (fatty acid 2-hydroxylase): acts upstream of or within, IMP (regulates hair cycle) PMID:21628453
- Nfatc1 (nuclear factor of activated T cells, cytoplasmic, calcineurin dependent 1): acts upstream of or within, IMP PMID:18243104
- Clock (clock circadian regulator): involved in, ISS; IEA; ISO
- Per1 (period circadian clock 1): involved in, ISS; IEA; ISO
- Eps8l3 (EPS8-like 3): involved in, IEA; ISO

Further genes annotated to more specific terms (25):
- Hpse (heparanase)
- Inhba (inhibin beta-A)
- Tradd (TNFRSF1A-associated via death domain)
- Tnf (tumor necrosis factor)
- Fermt1 (fermitin family member 1)
- Trpv3 (transient receptor potential cation channel, subfamily V, member 3)
- Wnt10b (WNT family member 10B)
- Smo (smoothened, frizzled class receptor)
- Wnt5a (WNT family member 5A)
- Ngfr (nerve growth factor receptor (TNFR superfamily, member 16))
- Foxn1 (forkhead box N1)
- Msx2 (msh homeobox 2)
- Smad4 (SMAD family member 4)
- Numa1 (nuclear mitotic apparatus protein 1)
- Fst (follistatin)
- Tert (telomerase reverse transcriptase)
- Gsdma3 (gasdermin A3)
- Pkp3 (plakophilin 3)
- Tsku (tsukushi, small leucine rich proteoglycan)
- Tgfb2 (transforming growth factor, beta 2)
- Dkk4 (dickkopf WNT signaling pathway inhibitor 4)
- Mysm1 (myb-like, SWIRM and MPN domains 1)
- Gal (galanin and GMAP prepropeptide)
- Cdh3 (cadherin 3)
- Krt17 (keratin 17)
